mmu-miR-219-3p
Mus musculus, Enrichr library TargetScan microRNA 2017

Set type: predicted targets of a microRNA
Resource: http://www.targetscan.org/

Genes (1383):
Pof1b, Tmem182, Prkar2b, Rab18, Gnb1, Stard7, Meig1, Col5a2, Arhgap42, Ppat, Htr3a, Mageb4, ZNF3, Ttc14, Il10ra, Tbxas1, Sesn1, BAGE, Col19a1, Mapk14, Nfib, Gabra4, Zfp62, Thsd7a, Senp6,
Chsy1, Glyr1, H2bc26, FAM72D, KAAG1, Ptpn22, Cox15, Smad5, Naa50, Dr1, Ptar1, Sulf1, Xrn1, Fto, Dnajb2, Kcnk7, Snx9, Otub2, Tmem170b, Cmc4, S100a10, Dlg2, Fzd8, Braf, C17ORF47,
Lrrc38, Ube2d2a, Flrt3, Tpk1, Hal, Gabrp, Iglon5, CXORF38, Fgf5, Shoc2, Klf6, Wasl, Pcdh18, Epm2a, Fbxo44, Mdm4, Hoxa1, Dleu7, Nebl, Camk2g, Zfp287, Gpr155, Ccnl2, Ccdc90b, ISY1-RAB43,
Ephb1, Rassf2, Fermt2, Mtmr6, Mfap4, Rnf169, Rap1b, Tox, Akt1s1, Nbr1, Grik3, Kcnj16, Cdk13, F9, Neto2, Pou4f2, Sfmbt2, Rbm39, Brwd1, Ints6, Limd2, Olfm3, Gpd1, Pde4d, Slc25a30,
Mtmr1, Stim2, Snx6, Nr3c1, Cdc42ep3, Ttpal, Lrrn2, Gnptg, Alg12, Vangl1, Osgepl1, Myo6, Shb, TVP23C, Map6d1, Vps13b, Erbin, Smc1a, Dlg1, Dram1, Rmi2, Bach2, Tmem168, Nufip1, Ccdc141,
Sox6, Eif2a, Fyb1, Rc3h1, Erc1, Cdkl3, Mysm1, Synj2bp, Dcp2, Vamp4, Slc47a1, Tubd1, Slitrk4, Ssr1, Capn5, Spry2, Pstpip2, Itga2, St8sia1, C18ORF63, Septin2, Aadacl3, Dock3, Pabpc1l2b, Tmem260,
Ank, Ccdc138, Zfp704, Tmem65, Cacnb2, Pgm2l1, Slc40a1, Taf5, Srsf2, C5ORF56, Trmt9b, Cct2, Spryd4, Gorab, Gpr12, Hhex, Cacna1i, Syt2, Plk2, Srrm1, Flvcr2, Krtap4-8, Enpp1, Sh3glb1, Stn1,
Cbll1, Cenpu, Ednrb, Exoc5, Lama4, Sell, Pdzd2, Rgmb, Fryl, Ric3, Rnf170, Rhobtb3, KIAA1211L, Arih1, Rad18, Atg2b, Zzz3, Ipp, Plaat5, Zfp12, Myoz3, Klf13, Met, Zbtb10, Fgd2,
Dctn5, Prlr, Btla, Adprh, Eras, Golph3l, Spink2, Dmrta1, Nr1i2, Arhgap6, Ppp1r2, Pxn, Krt8, Lrp2bp, Plg, Camkk2, Pabpc4l, Scrt2, Zic3, Fam174a, Cdon, Kmt2d, Ehbp1, Cbfb, Wbp11,
Fbxl17, Vma21, Clip4, Zfp706, Dcaf10, Ece1, Arhgap5, Eda, Bbs10, Lrch2, Esrrg, Gja3, Prpf40a, Wdr72, Plxna4, Dipk1a, Trdn, Bicra, Etv1, Dhx57, Cul3, C20ORF194, Spats2l, Arl14ep, Setbp1,
Nt5dc3, Cnksr3, Xkrx, E2f7, Kdsr, Scn2a, Ttll7, Ids, Chrna4, Mfsd6, Fndc3b, Bpnt2, Polg, Dnttip2, Lrp1b, Mef2c, Mtx3, Rbm44, Nudcd1, Ermn, Bcl2l2, Ift80, Clec16a, Adarb2, Triqk,
Dennd4c, Dhfr, Slc26a6, Sertm1, Plxna1, Emilin3, Gnao1, Sgip1, Dhx40, Ncoa7, Foxn2, Oxnad1, Extl2, Sv2a, Stx7, Fam72a, Nr4a3, Naaladl2, Dpy19l1, Efemp1, Dcx, Qser1, Glipr1l1, Lep, Sgcb,
Tmem33, Ms4a2, Sntb2, Unc13a, Pde8b, C7ORF71, Sirt4, Stau2, Igfbp5, Gopc, Psma1, Npsr1, Tlr4, Marcks, Tctn3, Rora, Plagl2, Mitf, Slco1c1, Aebp2, Kcnd2, Tmem47, Tmem127, Erbb4, Cbx5,
Chrac1, Nynrin, Psma4, Lrrtm2, Camk2b, Syt9, Arhgef9, Bbof1, Traf3, Cers5, Dusp16, Vps36, Acan, Grem2, Dip2b, Tbc1d24, Ccdc198, Ido2, Nuf2, Slc16a7, Zfp280c, Clcc1, Ubxn10, Lrrc51, Atp2b4,
Sncb, Zfp36l1, Trappc13, Hif1a, Meox1, Zyg11b, Eif1ax, FOXD4L6, Cacnb4, Wfdc5, Slc39a8, Myocd, Wdcp, Itga10, Iqgap2, L3mbtl4, Med13, Ctps2, Gmip, Dcun1d1, Gabrb2, Prrc1, Cyria, Col12a1, Pmch,
Prf1, Htr7, Tmem167, Ero1a, Ophn1, Bcl11b, Rabl3, Mmgt1, Syt4, Tph2, C5ORF63, Yipf5, Krt6a, Btbd7, Rictor, Matn3, Pi15, B3gnt4, St8sia3, Myh3, Cycs, Fli1, Eif5, Eda2r, Arid2,
Lrig3, Phc1, Cerk, Pkp2, Irs1, Lrp12, Pum2, Kcnma1, Ikzf1, Lratd1, Cd36, Bcl2l15, Gria1, Txlng, Nrk, Mcts1, Fndc3a, Anks1b, Nars2, Rtl6, Phf23, Dedd, Nacc2, Trim7, Agfg1,
Mtdh, Btbd18, Chrnb2, Pcgf5, Lhx3, Arhgef7, Slc11a1, Sf3b3, Fras1, Rsbn1, Stimate, Enc1, Slc6a14, Mapre2, Pafah1b1, Stc1, Wac, Nxph3, Fus, Cd109, ACSM2A, Atf7ip, Ik, Map3k1, Rtl9,
Fxn, Lamp2, C1rl, Cnot2, Ankrd12, Prpf38a, Otud1, C1qtnf7, Asb14, Sft2d2, Srgap1, Shox2, Bbx, Hunk, Gatad2b, Cdh12, Bloc1s2, Agps, Fam107a, Vezf1, Rnmt, Ldlrap1, Cops6, Itgbl1, Bag4,
Edil3, Sdc3, Parp12, Atp8a1, Lgsn, Chrm3, Akt3, Il13ra1, Ubfd1, Tanc2, Nsf, Csgalnact1, Rps6ka6, Fam8a1, Arpp19, Abi1, Slc35f1, ZNF169, Wnk3, Tmtc3, Kmt2c, Tent4a, Alpk3, C1qtnf2, Gspt1,
KIAA0040, Chn2, Lin7a, Rom1, Camk1d, Dnal1, Ubxn8, Synpo2, Ap2b1, Atf7, Otud4, Dennd1b, Prkg2, Vil1, Cdip1, Sntn, Txnrd1, Zfp24, Zfp507, Ddx3y, Clmn, Hpgd, Fabp5, Mblac2, Zranb3,
Chic1, Myct1, Ak4, TTC30A, Sema3d, Itpripl2, Abra, Smad3, Sox4, Slc30a10, Tmtc1, Fam163a, Dync1i2, Stx18, Foxd3, Afg2a, Laptm5, Usf3, Pkia, Asb7, Chst15, Shc3, Ascc3, Zbtb6, Kras,
Ccdc50, Tufm, Trpv3, Slc44a5, Fam110b, Mapk1, Satb1, Trp53inp1, P2ry1, ARL17A, Nfe2l3, Kdm7a, Slc1a2, Armcx3, Epha4, Ints2, CYP2C18, Smpd3, Mims2, Rab10, Akap10, Nufip2, Chrnb3, Sorbs1, Wdfy3,
Ppfia2, Ptgdr, RNASE7, Zbtb8b, Rufy2, Hs2st1, Clns1a, Pcmtd2, Osbpl3, Clec3a, Gsk3a, Tomm20, Clec5a, Pole4, Krtap4-1, Zdhhc21, Sema3b, Sepsecs, ZNF154, Alcam, Svil, Fbxo22, Tmem177, Ino80d, Aebp1,
Sgk1, Clec4d, Gabarapl1, Prkca, Rbm14, Col13a1, Canx, Ccdc69, Pou2f1, KIAA0754, Als2cl, Cacng2, Ect2, Nalcn, CT62, Syt7, Mthfd2l, Ksr2, Klhdc1, C8ORF37, Mycbp, Zhx3, Nrp1, Fam133b, Chrnd,
Heg1, Mfap5, Tyw5, C9ORF64, Rhbdl3, Supt7l, Rnf2, Peg3, Dlg5, Scai, Fndc1, Wwtr1, Crtam, Smyd4, Vps39, Xirp2, Syt1, Marveld1, Pcdh11x, Rasal1, Rab3ip, Ccn4, ZNF597, Efcab3, Clec1a,
Syn2, Zfyve21, Ctdnep1, Sowahb, Tcf21, Skida1, Zfp112, Clasp1, Setdb2, Sostdc1, Spock1, C1ORF210, ZNF831, Mink1, Acmsd, Lifr, Pgr, Kdm1b, Nrip3, CYP3A7, Entpd1, Dusp12, Lrrn3, Galnt7, Flvcr1,
B3glct, Lmtk2, Fbxo30, Cacna1c, Lactb2, Lrrc10, Adamtsl1, Sod3, Slc22a7, Rpgrip1l, C16ORF52, Bag5, Tmem255a, Ptger3, Leprot, St6galnac3, Ccp110, Pus10, Nr1d2, ZNF544, Ttc21b, Rab6a, Cadm1, Rbm25, Wipf1,
Lrp4, Rfc3, Cnksr2, Tial1, Capsl, Cybb, Hephl1, Tor1aip1, Inca1, Rab39b, Smad4, Prepl, Lbr, Raver2, Plaa, Mgat3, Syncrip, Gabre, Ciao3, Tlk2, Vps37a, Zdhhc15, Tenm1, Ccdc170, Cd207,
Onecut2, Dpp9, Snf8, Ncor1, Gsg1l, Dnai4, Gpr65, Sync, Usp10, Strn, Nkain4, FCRL4, Rerg, Cgn, Ipo5, Olfm4, Septin3, Hemgn, Klhl24, Yipf6, Fzd3, Trim37, Map4k5, Mapk8, Prom2,
Osbp, Cldn16, Naa30, Epha5, Zcchc14, Rasal2, Olfml1, Shisa3, Ap4s1, Nr3c2, Jazf1, Sypl2, Bcl11a, Trhde, C6ORF89, Ankfy1, Tpm1, Kcnab2, Mme, Fbxl5, Fam149b, Sstr2, Dnm3, Ptges, Map7d3,
Mthfr, Akap5, Arl6ip6, Atp6v1c2, Abca1, Opcml, Dcaf17, Rnf180, Tmem120b, Pax8, Cntd1, Pcdh17, Klhl4, Esr1, Tcf20, Fgf18, Masp1, C1galt1, Tspan5, Ankrd52, Hook3, Inha, Aqp4, Zfhx4, Abca5,
Rdx, Tnrc6b, Tafa2, Snap91, Gria4, Macrod2, C17ORF78, Tab1, Manea, Ndufaf4, Srek1, Jade1, Samd9l, Aqp8, Arhgef38, Col9a3, Gpr137c, Grin3a, Ap1s2, Tspan11, Dlg3, Oprk1, Tbca, Ttyh2, Caprin1,
Jrkl, Sdk2, Tfap2a, Plcb4, Sacm1l, Map1b, Tslp, CAPN14, Prdm16, Pcp4, G3bp2, Sec22a, Phip, Pip4k2b, Klf8, Tmed2, Pacrg, Pnma8b, SLCO1A2, Nek4, Ndst3, Cirsr, Crkl, Rhobtb2, Nckap5,
Htt, Ppp2cb, E2f3, Psd2, Gabrg1, Rsrc1, Rab27b, Popdc3, Zmat4, Krtap4-9, Sp2, Or51e1, Dennd4b, Msra, Kbtbd8, Atg7, ZNF572, Polr3f, Dthd1, Kcnq3, Tram1, Mocs1, Chst9, Pank1, Mtmr9,
Col4a3, Proser2, Emp1, Nipa1, Glrb, Sap30bp, Nbea, Cbx1, Pabpc5, HLA-DQA2, Fgl2, Tead1, Tom1l1, Kcna6, Atp11b, Magi3, Pabir2, Negr1, Wipf2, Mfap3l, Tnks2, Sbno1, Galnt13, Fam76b, Tpd52,
Ppil2, Cspp1, Srrm4, Amot, Pcdh19, Grb10, Ebf1, Cmip, Nell2, Ppp2r2a, Cbln2, Unc45b, Lpgat1, Crhr2, Fig4, Gfap, Zfp74, Senp8, Fubp3, Dido1, Cct6b, Pcbd1, Muc21, Etv5, Gcsam,
Six1, Rab43, Pals1, NT5C1B-RDH14, Zfp14, Fut9, B3galt2, Atxn7l3b, Cavin1, Rasgrp1, Adamts5, Adamts1, Atad2, C5ORF64, Paip2b, CYP3A5, Slc35b3, Tubb1, C6ORF222, Eml4, Efna5, Reep5, Abhd2, Gli3, Helz, Cdh5,
Ifna1, Abcd2, Ppt2, Zmym4, Ubn2, Parva, Rps6ka3, Hipk1, Prrx1, Cpne3, Sox21, Col6a6, Ggps1, Dach1, Pten, Neto1, Tmcc1, H6pd, Was, Arid4a, Trdmt1, Shtn1, Cttnbp2, Mmut, Plekhg7-ps1,
Gprc5a, Grem1, Lypla1, Sorl1, Entr1, Prss33, Yod1, Inhba, Prrt4, Vcpip1, Mterf2, Tshz2, C6ORF132, Tspan33, Frem2, Btbd3, Gabra5, Ncln, Trim55, Timm21, Tmem207, Eif4e3, Aff3, Errfi1, Synpo,
Drp2, Sdc2, Cxcl12, Zc3h12c, Rasd2, Bccip, Scyl3, Polh, Mknk1, Nos1ap, Cldn11, SETD9, CXORF40A, Csrnp3, Nsmaf, Adcy9, Kif1b, Chchd7, C10ORF105, Wasf3, Tmod2, Rap2b, Cdadc1, C3ORF70, Trem1,
Nampt, Rph3al, Lynx1, Nrip1, C11ORF53, Lrrc55, Gdf6, Ifit2, Megf9, Gabrb3, Fhdc1, Mkx, Nipal2, Lrp8, Zbtb5, C10ORF107, Pla2g2a, Midn, Tcf4, Tcf7, Fgf7, Trmt10a, Cog3, Asb6, Cnot6l,
Pou3f4, Gmeb2, Bmpr2, Ralyl, Tmem25, Mbl2, Adamts19, Mark2, Dlc1, HLA-DQA1, Epha7, Zgpat, Asph, Timm17b, Tnpo1, FAM72B, Cd84, Clvs1, Tnrc6c, Nedd9, Calcrl, Zdhhc23, Pex7, Sh3pxd2b, Gjb2,
Trarg1, Angptl2, Slc38a2, Oxr1, Or9q1, Sertad2, Shisa9, Robo2, Impg2, Foxc1, Pter, Slc5a3, Myh10, Nedd4, Hnrnpll, Myo5a, Smyd1, Slc30a8, S100pbp, Ankrd23, Mtss1, Tmem64, Rab3b, Pno1, Kctd8,
Lrrk2, Arg1, Cripto, Mpped2, Nfat5, Hoxa10, Chd9, Ghsr, CYP3A4, Igf1, Pxylp1, Trps1, Khdrbs2, Plekha6, ZNF16, Heyl, Neurod1, Zfyve1, Zfhx3, Kcnq5, Sftpa1, Chrna9, Pcyt2, Mettl8, Grm1,
Cyb5d2, Clu, Yaf2, Fmn1, Ccdc68, Hmgcs2, Wdsub1, Gdap1, Tmem41a, Aff4, Smarcc2, Slc25a13, Txndc12, Chml, Nodal, Vps26b, Pabpc1l2a, Htr2a, Nudt15, Fam13b, Carf, Dlec1, Angptl7, Arb2a, Grip1,
Ptchd1, Hpgds, C5ORF24, Fat3, Serinc1, Rlbp1, Pcdhb6, Zc3h12b, Epm2aip1, Zfp503, Tra2b, Rps6kl1, Strbp, Sc5d, Krtap4-7, Tm4sf20, Wdr48, Hspb7, Crot, SRSF8, Bcr, Lcor, Cyp1b1, Rabep1, Trib2,
Cdc42bpa, Hapln1, Svep1, Tbc1d4, Klhl42, Lypd1, Cul5, Mageb3, Gpr26, Hccs, Mmp20, Rptn, Bmp2k, Psme4, Rubcn, Ppp3r2, Piwil1, Sox1, Slc18a1, Rapgef6, Phactr2, Mier3, Mettl21c, Fosb, Hs3st5,
Cab39, Mms22l, Cbfa2t2, Hsf2, Tex15, Tmem115, Tm2d2, Rsbn1l, C16ORF45, Spock3, Smcr8, Glg1, Nubpl, Dtx4, Mbtps2, Dnajc21, Wdr17, Rab33b, Adam19, Ldlrad4, Nras, Rap2a, Tiam1, Slc24a1, Rab35,
Ptpdc1, Tmem132b, Raph1, Txndc15, Ptgr2, Ube4b, Wdr45b, Gtf3c2, Pcdh10, Gmnc, Castor2, Kdm5c, PCDH11Y, Clint1, Galnt15, Bcl2, Napa, Ctdspl2, Ltn1, Cyp39a1, Vstm4, Mcmdc2, Kidins220, Ppm1e, Trim56,
Ccdc88a, Ca5b, Arid4b, Dusp5, Snapin, Atxn7l1, Slc6a17, Ccdc85a, Ttc19, Sgms2, Mtf1, Snx19, Sh3tc2, Fam135b, Dcaf5, Gramd2b, Ipo9, Slc27a1, Ackr2, Greb1, Mcmbp, Osmr, Rfx2, Zkscan1, Pitpnm2,
Mpdu1, Ndc1, Dpysl3, Slc26a3, Atp7a, Aggf1, Abhd17b, Trpc3, Ltbp2, Slc7a11, Cav1, Ptprt, Vat1l, Slc36a4, Awat2, Purb, Cep350, Stk4, Plac1, Asap2, Mr1, Ptpro, Asb5, Slc35f2, Bcl2l10,
Itk, Eea1, Tmpo, Ago4, Atp7b, Slc6a15, Gstt1, St8sia4, Hoxb3, C11ORF45, Pcsk6, Map3k5, Slc26a7, Patl1, Slmap, Arl5a, Rdh14, Efcab5, Nwd2, Dlgap1, Yy1, Cwh43, Mlkl, C17ORF102, Sstr1,
Agmo, Zscan20, Pik3r3, Ocln, Samd12, Cnst, FOXD4L3, Efna2, Dnajb14, Senp7, Cyp1a2, Klf3, Xpo4, Pappa, Fn1, Cdkn2b, Frmpd4, Gng2, Ildr2, Zbtb41, Pclo, Prtg, Insm2, Ankib1, Tmem26,
Ywhab, Rab8b, Asb11, Pdgfrb, Atp6v0a1, Pitx3, Ccr3, Fnip1, Ercc4, Maoa, Prss23, Sgpp1, Tmem169, Eya4, Rasl12, Nsd3, Ndor1, Apln, Cggbp1, Rimkla, Fabp7, Snap25, Ak3, Hmgcs1, Avpr1a,
POLR2J3, Isl2, Ebf3, Ubtd2, Mau2, C17ORF75, C7ORF73
